Organism: Gallus gallus
Source: Gene Ontology annotations
Aspect: biological process
Evidence codes: IEA electronic annotation

Genes annotated directly (2):
- SLIRP (SRA stem-loop interacting RNA binding protein): involved in, IEA
- LRPPRC (leucine rich pentatricopeptide repeat containing): involved in, IEA

GO term: negative regulation of mitochondrial mRNA catabolic process
Any process that stops, prevents or reduces the frequency, rate or extent of mitochondrial mRNA catabolic process.
Identifier: GO:1905638
Synonyms: down regulation of mitochondrial mRNA catabolic process; down-regulation of mitochondrial mRNA catabolic process; downregulation of mitochondrial mRNA catabolic process
Parent terms: is a negative regulation of mitochondrial RNA catabolic process; is a negative regulation of mRNA catabolic process; is a regulation of mitochondrial mRNA catabolic process
Regulates: negatively regulates mitochondrial mRNA catabolic process
